Disease: mitochondrial myopathy
Species: Saccharomyces cerevisiae S288C
Database: Alliance of Genome Resources disease annotations
Description: A myopathy that is characterized by mitochondrial dysfunction.
Identifier: DOID:699
Synonyms: Luft's disease; Luft disease; megaconial myopathies; Megaconial Myopathy; Mitochondrial Myopathies; Pleoconial Myopathies
Parent terms: is a myopathy; is a Mitochondrial Cytopathy
Child terms with annotated genes: episodic mitochondrial myopathy with optic atrophy and reversible leukoencephalopathy (1); mitochondrial myopathy and ataxia (1); myopathy, lactic acidosis, and sideroblastic anemia (3); mitochondrial DNA depletion syndrome 12a (3); mitochondrial DNA depletion syndrome 12b (3); mitochondrial DNA depletion syndrome 14 (1); mitochondrial DNA depletion syndrome 15 (2); isolated mitochondrial myopathy (1); NARP syndrome (1); chronic progressive external ophthalmoplegia (13); mitochondrial encephalomyopathy (22)
Evidence codes: IEA electronic annotation; IMP mutant phenotype; ISS sequence or structural similarity

Associated genes (12):
- SLM3 (tRNA-5-taurinomethyluridine 2-sulfurtransferase): implicated via orthology, IEA based on TRMU (Hsa)
- COX10 (protoheme IX farnesyltransferase): implicated via orthology, IEA based on Cox10 (Mmu)
- CQD1 (Cqd1p): implicated via orthology, IEA based on Adck2 (Mmu)
- TRM5 (tRNA (guanine) methyltransferase): implicated, IMP PMID:26189817; ISS based on TRMT5 (Hsa) PMID:26189817
- AAC3 (ADP/ATP carrier protein AAC3): implicated via orthology, IEA based on SLC25A4 (Hsa)
- tL(UAA)Q (tRNA-Leu): implicated, IMP PMID:18065717; ISS based on MT-TL1 (Hsa) PMID:18065717
- AAC1 (ADP/ATP carrier protein AAC1): implicated via orthology, IEA based on SLC25A4 (Hsa)
- ISU2 (putative iron-binding protein ISU2): implicated, IMP PMID:29079705; ISS based on ISCU (Hsa) PMID:24573684; ISS based on ISCU (Hsa) PMID:29079705; 1 more
- ISU1 (iron-binding protein ISU1): implicated, IMP PMID:29079705; IMP PMID:36309885; ISS based on ISCU (Hsa) PMID:24573684; 3 more
- PET9 (ADP/ATP carrier protein PET9): implicated, ISS based on SLC25A4 (Hsa) PMID:29688796 | implicated via orthology, IEA based on SLC25A4 (Hsa)
- DNA2 (bifunctional ATP-dependent DNA helicase/ssDNA endodeoxyribonuclease DNA2): implicated via orthology, IEA based on DNA2 (Hsa)
- TIM22 (translocation channel protein TIM22): implicated, IMP PMID:32142709; ISS based on TIMM22 (Hsa) PMID:32142709

Further genes annotated to more specific terms (32):
ABF2, MIX17, RNR4, MGM1, RSO55, COX3, COX13, RNH1, LSC2, ATP6, CCC2, SDH2, TOP3, YAH1, COX11, PET191, DML1, VAS1, COX12, COX15, AQY1, RNR2, RNR3, NHP10, PUS1,
MIP1, SCO1, RNR1, PUS2, COA6, MRM2, MSY1
